# regulation of myeloid progenitor cell differentiation

Organism: Homo sapiens
Source: Gene Ontology annotations
Aspect: biological process
Evidence codes: IEA electronic annotation; ISS sequence or structural similarity

Any process that modulates the frequency, rate or extent of myeloid progenitor cell differentiation.

Genes annotated directly (2):
- ANKLE1 (ankyrin repeat and LEM domain containing 1): involved in, IEA
- SPI1 (Spi-1 proto-oncogene): involved in, ISS; IEA

Further genes annotated to more specific terms (1):
- DPF2 (double PHD fingers 2)

Identifier: GO:1905453
Parent terms: is a regulation of hematopoietic progenitor cell differentiation
Regulates: regulates myeloid progenitor cell differentiation
Child terms with annotated genes: negative regulation of myeloid progenitor cell differentiation (1)
